Organism: Homo sapiens
Source: Probes & Drugs

Targets (11):
- HDAC1 (histone deacetylase 1): cellular pActivity 7.5
- HDAC10 (histone deacetylase 10): cellular pActivity 7.5
- HDAC11 (histone deacetylase 11): cellular pActivity 7.5
- HDAC2 (histone deacetylase 2): cellular pActivity 7.5
- HDAC3 (histone deacetylase 3): cellular pActivity 7.5
- HDAC4 (histone deacetylase 4): cellular pActivity 7.5
- HDAC5 (histone deacetylase 5): cellular pActivity 7.5
- HDAC6 (histone deacetylase 6): cellular pActivity 7.5
- HDAC7 (histone deacetylase 7): cellular pActivity 7.5
- HDAC8 (histone deacetylase 8): cellular pActivity 7.5
- HDAC9 (histone deacetylase 9): cellular pActivity 7.5

Compound: ST7612AA1
